Organism: Homo sapiens
Source: HGNC gene groups

Members (1):
- SLC50A1

Gene group: Solute carrier family 50 (SLC50)
References: PMID:23506865.
Identifier: HGNC group 2200
Parent terms: subgroup of Solute carrier families (SLC)
